Organism: Homo sapiens
Source: Harmonizome dataset InterPro Predicted Protein Domain Annotations
Set type: protein domain
Association: protein-protein domain associations by sequence similarity to domain signatures
Measurement: association by computational motif search

Genes (10):
SCGB2A2, SCGB2B2, TOPBP1, SCGB1C1, SCGB1D4, SCGB1A1, SCGB1D1, SCGB1D2, SCGB2A1, SCGB3A2

Set: Secretoglobin
Link: https://www.ebi.ac.uk/interpro/entry/IPR016126
